Compounds and their targets, Probes & Drugs
Organism: Homo sapiens

PD133192: CHRM1; CHRM2; CHRM3
PD133295: CHRM2
PD133296: CHRM2
PD133297: CHRM2
PD133298: CHRM2
PD133299: CHRM2
PD150446: CHRM2
PD150448: CHRM2
BAY 2413555: CHRM2 (allosteric modulator, modulator; biochemical pActivity 8.24; cellular pActivity 8.41)
LY2119620: CHRM2 (allosteric modulator; biochemical pActivity 5.6; cellular pActivity 5.26); CHRM4 (allosteric modulator; biochemical pActivity 5.5; cellular pActivity 7.55)
KT 5823: CHRM2 (allosteric modulator; biochemical pActivity 5.7); CHRM1 (allosteric modulator; biochemical pActivity 5.7)
WDuo3: CHRM2 (allosteric modulator; biochemical pActivity 6.9)
Duo3: CHRM2 (allosteric modulator; biochemical pActivity 7.05)
C7/3-phth: CHRM2 (allosteric modulator; biochemical pActivity 7.1)
dimethyl-W84: CHRM2 (allosteric modulator; biochemical pActivity 8.5)
Cy3B-telenzepine: CHRM2 (antagonist; biochemical pActivity 10.4); CHRM1 (antagonist; biochemical pActivity 10.5)
levetimide: CHRM2 (antagonist; biochemical pActivity 5.0)
Alexa-488-telenzepine: CHRM2 (antagonist; biochemical pActivity 8.8); CHRM1 (antagonist; biochemical pActivity 9.3)
THRX160209: CHRM2 (antagonist; biochemical pActivity 9.5)
PD218054: CHRM2 (biochemical pActivity 5.0; cellular pActivity 5.22); CHRM3 (cellular pActivity 5.39); CHRM1 (cellular pActivity 5.38)
NEPINALONE: CHRM2 (biochemical pActivity 5.15); ADRA2A (biochemical pActivity 4.74)
Emraclidine: CHRM2 (biochemical pActivity 5.3; cellular pActivity 5.24); CHRM4 (activator, allosteric modulator; biochemical pActivity 7.91; cellular pActivity 7.91)
pivmecillinam: CHRM2 (biochemical pActivity 5.44); CHRM1 (cellular pActivity 4.82); MRDA (inhibitor; drug target)
PD084304: CHRM2 (biochemical pActivity 5.6); CCR5 (biochemical pActivity 8.64; cellular pActivity 8.7)
PD081209: CHRM2 (biochemical pActivity 5.69); CCR5 (biochemical pActivity 9.15; cellular pActivity 9.15)
PD242289: CHRM2 (biochemical pActivity 5.75); CHRM4 (cellular pActivity 7.6)
PD083496: CHRM2 (biochemical pActivity 5.88); CCR5 (biochemical pActivity 7.21; cellular pActivity 7.24)
PD084496: CHRM2 (biochemical pActivity 5.91); CCR5 (biochemical pActivity 7.92; cellular pActivity 7.92)
PD083684: CHRM2 (biochemical pActivity 6.01); CCR5 (biochemical pActivity 8.0; cellular pActivity 8.0)
PD242767: CHRM2 (biochemical pActivity 6.03); CHRM3 (biochemical pActivity 7.5)
PD080494: CHRM2 (biochemical pActivity 6.1); CHRM3 (biochemical pActivity 7.0)
PD083183: CHRM2 (biochemical pActivity 6.21); CCR5 (biochemical pActivity 8.0; cellular pActivity 8.0)
PD081767: CHRM2 (biochemical pActivity 6.46); CCR5 (biochemical pActivity 8.57; cellular pActivity 8.57)
PD246586: CHRM2 (biochemical pActivity 6.57); CHRM1 (biochemical pActivity 7.5); CHRM3 (biochemical pActivity 7.57; cellular pActivity 7.34)
PD083952: CHRM2 (biochemical pActivity 6.59); CCR5 (biochemical pActivity 7.75; cellular pActivity 7.75)
PD084880: CHRM2 (biochemical pActivity 6.6); CHRM1 (biochemical pActivity 6.46); CCR5 (biochemical pActivity 8.15; cellular pActivity 8.15)
PD212371: CHRM2 (biochemical pActivity 6.7); CHRM1 (biochemical pActivity 6.5)
Dimethyl-W84 dibromide: CHRM2 (biochemical pActivity 6.77)
METHYLHOMATROPINE: CHRM2 (biochemical pActivity 6.86); CHRM1 (cellular pActivity 6.66)
quinine: CHRM2 (biochemical pActivity 8.12); CYP2D6 (biochemical pActivity 8.05); KDM4E (biochemical pActivity 4.65)
